Organism: Mus musculus
Source: Enrichr library MGI Mammalian Phenotype 2017
Set type: genes associated with a phenotype

Genes (9):
Cdkn1b, Cys1, Fgf20, Fgfr3, Pax8, Pcdh15, Pou1f1, Spry2, Thrb

Gene set: MP:0003825 abnormal pillar cell morphology
